InterPro Predicted Protein Domain Annotations
Organism: Homo sapiens
Source: Harmonizome
Protein domains predicted for gene products based on sequence similarity to known domain signatures

## Brain-derived neurotrophic factor
Genes: BDNF

## Histone-lysine N-methyltransferase, Suvar4-20
Genes: KMT5B, KMT5C

## Prostanoid EP3 receptor, type 2
Genes: PTGER3

## TNF receptor-associated factor 4
Genes: TRAF4

## Tyrosine aminotransferase
Genes: TAT

## NAD kinase, eukaryotic
Genes: NADK2

## TACI, cysteine-rich domain
Genes: TNFRSF13B

## Myelin-PO, C-terminal
Genes: MPZ

## Sperm-associated antigen 17
Genes: SPAG17

## DnaJ homologue, subfamily C, member 28, conserved domain
Genes: DNAJC28

## Active zone protein ELKS
Genes: ERC1, ERC2

## TPP-binding enzyme, conserved site
Genes: HACL2

## Flavin monooxygenase (FMO) 3
Genes: FMO3

## PT repeat
Genes: MMP9

## Homeobox engrailed-type, conserved site
Genes: EN1, EN2

## Melanoma inhibitory activity protein 2
Genes: MIA2

## Bicoid-interacting 3
Genes: BCDIN3D, MEPCE

## Fibroblast growth factor 4
Genes: FGF4

## Suppressor of cytokine signalling 5
Genes: SOCS5

## Phosphatidate phosphatase LPIN2
Genes: LPIN2

## Wnt-16 protein
Genes: WNT16

## Domain of unknown function DUF3454, notch
Genes: NOTCH1, NOTCH2, NOTCH3

## Lysine-rich nucleolar protein 1
Genes: KNOP1

## Isocitrate and isopropylmalate dehydrogenases family
Genes: IDH3A, IDH3B, IDH3G

## Probable tubulin polyglutamylase TTLL2
Genes: TTLL2

## (Uracil-5)-methyltransferase family
Genes: TRMT2A, TRMT2B

## Cholecystokinin receptor type A
Genes: CCKAR

## Uridine phosphorylase, eukaryotic
Genes: UPP1, UPP2

## UMP-CMP kinase
Genes: CMPK1

## Hypoxanthine phosphoribosyl transferase
Genes: HPRT1, PRTFDC1

